PFOCR Pathway Figure Associations 2024
Organism: Homo sapiens
Source: Harmonizome
Sets of genes/proteins extracted from pathway figures in research publications using optical character recognition, updated for 2024

## PMC10670380__F3
Multi-level functional integration of extended regions of the human genome, above and beyond individual noncoding RNAs (Pathway Figure Optical Character Recognition, )
Genes: APOE, NONO

## PMC2230579__F10
Left, the mechanism, described by , for the proapoptotic function of TSP1 or 2 (Pathway Figure Optical Character Recognition, )
Genes: CD36, FAS, SRC, VEGFA, VLDLR

## PMC11126050__F7
KIT structure and signalling (Pathway Figure Optical Character Recognition, )
Genes: KIT, MTOR, TK1, TK2

## PMC10886137__F6
Fatty acid degradation-related pathways of filefish upon Cd exposure (Pathway Figure Optical Character Recognition, )
Genes: ACD, CPT2, ECH1, HADH

## PMC3025834__F1
Schematic representation of xylose metabolic pathway in metabolically engineered S (Pathway Figure Optical Character Recognition, )
Genes: RPE, XDH, XK

## PMC2430908__F8
Notch-Deficient Skin Induces a Lethal Systemic B-Lymphoproliferative Disorder by Secreting TSLP, a Sentinel for Epidermal Integrity (Pathway Figure Optical Character Recognition, )
Genes: PREB, RBPJ, TSLP

## PMC2745153__F2
Multi-Target Approaches in Colon Cancer Chemoprevention Based on Systems Biology of Tumor Cell-Signaling (Pathway Figure Optical Character Recognition, )
Genes: EGF, ILK, RHO, STAT3

## PMC2664743__F4
Calmodulin-Kinases: Modulators of Neuronal Development and Plasticity (Pathway Figure Optical Character Recognition, )
Genes: BDNF, WNT2

## PMC2517664__F2
A simplified diagram of the key type-1 cytokine/receptor interactions relevant for immunity against intracellular bacteria, derived from published gene knockout mouse studies (Pathway Figure Optical Character Recognition, )
Genes: IFNG, IFNGR1, IFNGR2, IL12RB1, IL12RB2

## PMC1323499__F1
New Approaches to Vaccine Adjuvants: Inhibiting the Inhibitor (Pathway Figure Optical Character Recognition, )
Genes: IRF3, MYD88, TLR3, TLR4, TLR7

## PMC2933845__F4
Genistein inhibits critical pathways in cancer invasion (Pathway Figure Optical Character Recognition, )
Genes: MAPKAPK2, SMAD1, SMAD3, TGFBR2

## PMC10385272__F5
Key gene expression patterns in carbohydrate metabolism and lipid metabolism pathways in the pulp and seeds of Symplocos paniculate (Pathway Figure Optical Character Recognition, )
Genes: ACLY, FH, GBE1, GPI, LPA, OGDH

## PMC1265881__F1
An integrated model of signal transduction via the AT1R and resultant physiologic effects within the cardiovascular system (Pathway Figure Optical Character Recognition, )
Genes: SRC

## PMC10960729__F5
Tumor suppression and promotion of the cGAS–STING signaling pathway (Pathway Figure Optical Character Recognition, )
Genes: BRCA2, CGAS

## PMC2692634__F1
THE ENZYMES OF THE 10-FORMYL-TETRAHYDROFOLATE SYNTHETIC PATHWAY ARE FOUND EXCLUSIVELY IN THE CYTOSOL OF THE TRYPANOSOMATID PARASITE LEISHMANIA MAJOR (Pathway Figure Optical Character Recognition, )
Genes: FTL, MTHFD1, MTHFD2

## PMC10389822__F2
Intersection of COVID-19 and Rheumatoid Arthritis: Shared Mechanisms, Treatment Challenges, and Potential Therapeutic Approaches (Pathway Figure Optical Character Recognition, )
Genes: BRD4, RELA, STAT3

## PMC10239798__F7
Swine acute diarrhoea syndrome coronavirus (SADS-CoV) Nsp5 antagonizes type I interferon signaling by cleaving DCP1A (Pathway Figure Optical Character Recognition, )
Genes: DCP1A, IRF3, STAT1, STAT2

## PMC10497558__F5
Aspartate, Arginine and Methionine metabolism (Pathway Figure Optical Character Recognition, )
Genes: AHCY, ASL, ASNS, MTAP, MTR, OTC

## PMC10534981__F1
Biomedical engineering approaches for the delivery of JAGGED1 as a potential tissue regenerative therapy (Pathway Figure Optical Character Recognition, )
Genes: HES1, HEY1, HPDL, JAG1, JAK2

## PMC1559676__F1
The unfolded protein response (Pathway Figure Optical Character Recognition, )
Genes: ATF4, ATF6, ELF2, XBP1

## PMC10310781__F1
Amyloid Beta-based therapy for Alzheimer’s disease: challenges, successes and future (Pathway Figure Optical Character Recognition, )
Genes: APP, BACE1, BACE2

## PMC11019147__F1
Osteoclasts and osteoarthritis: Novel intervention targets and therapeutic potentials during aging (Pathway Figure Optical Character Recognition, )
Genes: NFATC1, ORAI1, PLCG1, TRAF3, TRAF6

## PMC11019147__F4
Osteoclasts and osteoarthritis: Novel intervention targets and therapeutic potentials during aging (Pathway Figure Optical Character Recognition, )
Genes: GSK3B, NFATC1, PLCG1, RAC1, TRAF6

## PMC2217489__F4
F igure 4 (Pathway Figure Optical Character Recognition, )
Genes: MTOR, PTEN, RHEB

## PMC137498__F6
Regulation of Cdc25A by Chk1 (Pathway Figure Optical Character Recognition, )
Genes: CDC25A, CDC25C, CDK2

## PMC2077853__F9
Role of Src family kinases and N-Myc in spermatogonial stem cell proliferation (Pathway Figure Optical Character Recognition, )
Genes: GDNF, LYN, RET, SRC

## PMC10932467__F2
Possible effects of IL-6 signaling on energy intake and energy expenditure under non-obesogenic conditions (Pathway Figure Optical Character Recognition, )
Genes: ATM, STAT3, UCP1

## PMC1933158__F6
A hypothetical model for the dual roles of insulin signaling in human brain (Pathway Figure Optical Character Recognition, )
Genes: IDE, MYC, NEUROG2, PAX6

## PMC11172918__F4
Ouabain–NKA-induced changes in epithelial cultured cells MDCK (Pathway Figure Optical Character Recognition, )
Genes: MTOR, SRC, TRPV4

## PMC2517789__F1
Cytokines and their receptors in cardiovascular diseases (Pathway Figure Optical Character Recognition, )
Genes: CNTF, CNTFR, LIF, LIFR, OSM, OSMR

